GO term: calcium-dependent protein serine/threonine phosphatase regulator activity
Species: Mus musculus
Database: Gene Ontology annotations
Description: Binds to and modulates of the activity of the enzyme calcium-dependent protein serine/threonine phosphatase.
Identifier: GO:0008597
Parent terms: is a protein phosphatase regulator activity
Aspect: molecular function
Evidence codes: IBA biological aspect of ancestor; IDA direct assay; IEA electronic annotation; IMP mutant phenotype; ISO sequence orthology; ISS sequence or structural similarity

Genes annotated directly (1):
- Ppp3r2 (protein phosphatase 3, regulatory subunit B, alpha isoform (calcineurin B, type II)): enables, IDA PMID:26429887; IMP PMID:26429887; ISO; IBA; 2 more

Genes annotated directly: enables, IBA (4):
Ppp3r1, Rcan1, Rcan2, Rcan3
